Transcription factor: RAG2 (recombination activating 2)
Species: Homo sapiens
Database: TransmiR v3, ChIP-seq

Level 1: binding at a predicted promoter (229):
hsa-mir-10392 hsa-mir-10393 hsa-mir-10394 hsa-mir-10395 hsa-mir-10396a hsa-mir-10396b hsa-mir-10397 hsa-mir-10398 hsa-mir-10399 hsa-mir-10400 hsa-mir-10401 hsa-mir-10523 hsa-mir-10a hsa-mir-1179 hsa-mir-1182 hsa-mir-1184-1 hsa-mir-1184-2 hsa-mir-1184-3 hsa-mir-1199 hsa-mir-12114 hsa-mir-12115 hsa-mir-12119 hsa-mir-12122 hsa-mir-12124 hsa-mir-12127
hsa-mir-12128 hsa-mir-12129 hsa-mir-12130 hsa-mir-12132 hsa-mir-12135 hsa-mir-1225 hsa-mir-1234 hsa-mir-1243 hsa-mir-1244-1 hsa-mir-1244-2 hsa-mir-1260b hsa-mir-1270 hsa-mir-1271 hsa-mir-128-2 hsa-mir-1282 hsa-mir-1285-2 hsa-mir-129-2 hsa-mir-1302-10 hsa-mir-1302-2 hsa-mir-1302-3 hsa-mir-1302-9 hsa-mir-1303 hsa-mir-130b hsa-mir-146b hsa-mir-1470
hsa-mir-1538 hsa-mir-15a hsa-mir-16-1 hsa-mir-181a-2 hsa-mir-181b-2 hsa-mir-181c hsa-mir-181d hsa-mir-1843 hsa-mir-190a hsa-mir-1915 hsa-mir-193b hsa-mir-195 hsa-mir-197 hsa-mir-200a hsa-mir-200b hsa-mir-21 hsa-mir-219a-1 hsa-mir-23a hsa-mir-23b hsa-mir-24-1 hsa-mir-24-2 hsa-mir-2467 hsa-mir-26a-1 hsa-mir-27a hsa-mir-27b
hsa-mir-301b hsa-mir-3124 hsa-mir-3134 hsa-mir-3143 hsa-mir-3180-1 hsa-mir-3180-2 hsa-mir-3180-3 hsa-mir-3180-4 hsa-mir-3180-5 hsa-mir-3184 hsa-mir-3188 hsa-mir-3195 hsa-mir-3199-1 hsa-mir-3202-1 hsa-mir-3202-2 hsa-mir-339 hsa-mir-342 hsa-mir-3613 hsa-mir-3648-1 hsa-mir-3648-2 hsa-mir-3649 hsa-mir-365a hsa-mir-3661 hsa-mir-3665 hsa-mir-3678
hsa-mir-3714 hsa-mir-374a hsa-mir-374b hsa-mir-3908 hsa-mir-3913-1 hsa-mir-3913-2 hsa-mir-3921 hsa-mir-3928 hsa-mir-3978 hsa-mir-421 hsa-mir-4254 hsa-mir-429 hsa-mir-4304 hsa-mir-4312 hsa-mir-4425 hsa-mir-4440 hsa-mir-4441 hsa-mir-4442 hsa-mir-4444-2 hsa-mir-4464 hsa-mir-4466 hsa-mir-4477b hsa-mir-4486 hsa-mir-4487 hsa-mir-4488
hsa-mir-4505 hsa-mir-4514 hsa-mir-4516 hsa-mir-4520-2 hsa-mir-4522 hsa-mir-4524a hsa-mir-4530 hsa-mir-4536-1 hsa-mir-4536-2 hsa-mir-4656 hsa-mir-4660 hsa-mir-4667 hsa-mir-4672 hsa-mir-4674 hsa-mir-4678 hsa-mir-4697 hsa-mir-4710 hsa-mir-4712 hsa-mir-4716 hsa-mir-4728 hsa-mir-4734 hsa-mir-4737 hsa-mir-4746 hsa-mir-4747 hsa-mir-4754
hsa-mir-4757 hsa-mir-4767 hsa-mir-4793 hsa-mir-497 hsa-mir-5004 hsa-mir-5087 hsa-mir-5188 hsa-mir-545 hsa-mir-548ak hsa-mir-548d-2 hsa-mir-548n hsa-mir-5584 hsa-mir-563 hsa-mir-564 hsa-mir-568 hsa-mir-5684 hsa-mir-5692c-2 hsa-mir-5693 hsa-mir-5696 hsa-mir-5703 hsa-mir-5708 hsa-mir-5787 hsa-mir-582 hsa-mir-598 hsa-mir-604
hsa-mir-6073 hsa-mir-6077 hsa-mir-6081 hsa-mir-6089-1 hsa-mir-6090 hsa-mir-6129 hsa-mir-6131 hsa-mir-626 hsa-mir-629 hsa-mir-639 hsa-mir-6504 hsa-mir-6505 hsa-mir-651 hsa-mir-6511a-2 hsa-mir-652 hsa-mir-6529 hsa-mir-661 hsa-mir-670 hsa-mir-6724-1 hsa-mir-6724-2 hsa-mir-6724-3 hsa-mir-6724-4 hsa-mir-6757 hsa-mir-6770-2 hsa-mir-6773
hsa-mir-6782 hsa-mir-6795 hsa-mir-6796 hsa-mir-6813 hsa-mir-6823 hsa-mir-6829 hsa-mir-6833 hsa-mir-6835 hsa-mir-6845 hsa-mir-6858 hsa-mir-6859-2 hsa-mir-6875 hsa-mir-6880 hsa-mir-6883 hsa-mir-6886 hsa-mir-7-2 hsa-mir-7112 hsa-mir-718 hsa-mir-760 hsa-mir-7705 hsa-mir-7845 hsa-mir-7854 hsa-mir-8057 hsa-mir-8075 hsa-mir-8076
hsa-mir-8082 hsa-mir-874 hsa-mir-938 hsa-mir-9903

Level 2: binding at a promoter supported by high-throughput data (677):
hsa-let-7a-1, hsa-let-7d, hsa-let-7f-1, hsa-let-7f-2, hsa-let-7g, hsa-let-7i, hsa-mir-101-1, hsa-mir-101-2, hsa-mir-103a-1, hsa-mir-103a-2, hsa-mir-106b, hsa-mir-107, hsa-mir-1178, hsa-mir-1180, hsa-mir-1181, hsa-mir-1183, hsa-mir-1200, hsa-mir-1203, hsa-mir-1226, hsa-mir-1227, hsa-mir-1228, hsa-mir-1229, hsa-mir-1233-1, hsa-mir-1233-2, hsa-mir-1236,
hsa-mir-1237, hsa-mir-1238, hsa-mir-1244-4, hsa-mir-1248, hsa-mir-1249, hsa-mir-1253, hsa-mir-1254-1, hsa-mir-1255a, hsa-mir-1255b-2, hsa-mir-1256, hsa-mir-1273c, hsa-mir-1273d, hsa-mir-1273f, hsa-mir-1273g, hsa-mir-1273h, hsa-mir-1276, hsa-mir-1277, hsa-mir-1278, hsa-mir-128-1, hsa-mir-1281, hsa-mir-1284, hsa-mir-1285-1, hsa-mir-1286, hsa-mir-1288, hsa-mir-1289-1,
hsa-mir-1290, hsa-mir-1291, hsa-mir-1292, hsa-mir-1293, hsa-mir-1294, hsa-mir-1296, hsa-mir-1301, hsa-mir-1302-11, hsa-mir-1302-4, hsa-mir-1304, hsa-mir-1306, hsa-mir-1307, hsa-mir-130a, hsa-mir-1322, hsa-mir-1343, hsa-mir-140, hsa-mir-142, hsa-mir-147b, hsa-mir-148a, hsa-mir-148b, hsa-mir-149, hsa-mir-150, hsa-mir-1537, hsa-mir-1539, hsa-mir-155,
hsa-mir-15b, hsa-mir-16-2, hsa-mir-17, hsa-mir-181a-1, hsa-mir-181b-1, hsa-mir-1825, hsa-mir-185, hsa-mir-186, hsa-mir-188, hsa-mir-18a, hsa-mir-1908, hsa-mir-1909, hsa-mir-191, hsa-mir-1913, hsa-mir-1914, hsa-mir-1976, hsa-mir-198, hsa-mir-19a, hsa-mir-19b-1, hsa-mir-20a, hsa-mir-210, hsa-mir-2110, hsa-mir-22, hsa-mir-2276, hsa-mir-2277,
hsa-mir-2278, hsa-mir-2355, hsa-mir-25, hsa-mir-26a-2, hsa-mir-26b, hsa-mir-28, hsa-mir-2861, hsa-mir-2909, hsa-mir-29a, hsa-mir-29b-1, hsa-mir-29b-2, hsa-mir-29c, hsa-mir-301a, hsa-mir-3064, hsa-mir-30b, hsa-mir-30c-1, hsa-mir-30d, hsa-mir-30e, hsa-mir-3115, hsa-mir-3116-1, hsa-mir-3120, hsa-mir-3121, hsa-mir-3122, hsa-mir-3125, hsa-mir-3126,
hsa-mir-3127, hsa-mir-3128, hsa-mir-3130-2, hsa-mir-3132, hsa-mir-3133, hsa-mir-3135a, hsa-mir-3136, hsa-mir-3137, hsa-mir-3138, hsa-mir-3139, hsa-mir-3140, hsa-mir-3146, hsa-mir-3150a, hsa-mir-3153, hsa-mir-3155a, hsa-mir-3157, hsa-mir-3160-1, hsa-mir-3162, hsa-mir-3163, hsa-mir-3164, hsa-mir-3165, hsa-mir-3173, hsa-mir-3174, hsa-mir-3175, hsa-mir-3176,
hsa-mir-3177, hsa-mir-3179-1, hsa-mir-3179-4, hsa-mir-3181, hsa-mir-3183, hsa-mir-3191, hsa-mir-3192, hsa-mir-3194, hsa-mir-3198-1, hsa-mir-3198-2, hsa-mir-3199-2, hsa-mir-32, hsa-mir-320a, hsa-mir-320b-2, hsa-mir-320e, hsa-mir-324, hsa-mir-330, hsa-mir-33a, hsa-mir-33b, hsa-mir-340, hsa-mir-345, hsa-mir-3605, hsa-mir-3607, hsa-mir-3609, hsa-mir-361,
hsa-mir-3610, hsa-mir-3611, hsa-mir-3614, hsa-mir-3615, hsa-mir-3618, hsa-mir-362, hsa-mir-3620, hsa-mir-3651, hsa-mir-3652, hsa-mir-3653, hsa-mir-3654, hsa-mir-3655, hsa-mir-3656, hsa-mir-3657, hsa-mir-3658, hsa-mir-3662, hsa-mir-3667, hsa-mir-3671, hsa-mir-3677, hsa-mir-3679, hsa-mir-3680-1, hsa-mir-3680-2, hsa-mir-3684, hsa-mir-3688-2, hsa-mir-3691,
hsa-mir-3692, hsa-mir-378a, hsa-mir-378d-2, hsa-mir-378e, hsa-mir-378j, hsa-mir-3909, hsa-mir-3912, hsa-mir-3916, hsa-mir-3917, hsa-mir-3922, hsa-mir-3926-1, hsa-mir-3936, hsa-mir-3939, hsa-mir-3940, hsa-mir-3941, hsa-mir-3942, hsa-mir-3944, hsa-mir-3960, hsa-mir-3975, hsa-mir-423, hsa-mir-424, hsa-mir-425, hsa-mir-4258, hsa-mir-4263, hsa-mir-4292,
hsa-mir-4295, hsa-mir-4306, hsa-mir-4308, hsa-mir-4315-1, hsa-mir-4315-2, hsa-mir-4323, hsa-mir-4326, hsa-mir-4420, hsa-mir-4422, hsa-mir-4424, hsa-mir-4434, hsa-mir-4438, hsa-mir-4439, hsa-mir-4444-1, hsa-mir-4446, hsa-mir-4448, hsa-mir-4449, hsa-mir-4453, hsa-mir-4458, hsa-mir-4459, hsa-mir-4467, hsa-mir-4469, hsa-mir-4470, hsa-mir-4473, hsa-mir-4474,
hsa-mir-4479, hsa-mir-4480, hsa-mir-4482, hsa-mir-4489, hsa-mir-4498, hsa-mir-4499, hsa-mir-4504, hsa-mir-450a-1, hsa-mir-450a-2, hsa-mir-450b, hsa-mir-4511, hsa-mir-4512, hsa-mir-4515, hsa-mir-4517, hsa-mir-4518, hsa-mir-4523, hsa-mir-4525, hsa-mir-4526, hsa-mir-4529, hsa-mir-4534, hsa-mir-454, hsa-mir-4633, hsa-mir-4635, hsa-mir-4637, hsa-mir-4638,
hsa-mir-4639, hsa-mir-4640, hsa-mir-4641, hsa-mir-4642, hsa-mir-4644, hsa-mir-4646, hsa-mir-4647, hsa-mir-4649, hsa-mir-4651, hsa-mir-4653, hsa-mir-4655, hsa-mir-4657, hsa-mir-4658, hsa-mir-4659a, hsa-mir-4663, hsa-mir-4665, hsa-mir-4666a, hsa-mir-4668, hsa-mir-4673, hsa-mir-4676, hsa-mir-4677, hsa-mir-4680, hsa-mir-4681, hsa-mir-4685, hsa-mir-4687,
hsa-mir-4688, hsa-mir-4690, hsa-mir-4691, hsa-mir-4695, hsa-mir-4700, hsa-mir-4706, hsa-mir-4707, hsa-mir-4709, hsa-mir-4714, hsa-mir-4720, hsa-mir-4721, hsa-mir-4722, hsa-mir-4723, hsa-mir-4724, hsa-mir-4726, hsa-mir-4727, hsa-mir-4729, hsa-mir-4730, hsa-mir-4733, hsa-mir-4735, hsa-mir-4738, hsa-mir-4741, hsa-mir-4742, hsa-mir-4744, hsa-mir-4745,
hsa-mir-4748, hsa-mir-4749, hsa-mir-4750, hsa-mir-4751, hsa-mir-4753, hsa-mir-4755, hsa-mir-4761, hsa-mir-4762, hsa-mir-4765, hsa-mir-4766, hsa-mir-4771-2, hsa-mir-4774, hsa-mir-4775, hsa-mir-4777, hsa-mir-4779, hsa-mir-4781, hsa-mir-4782, hsa-mir-4784, hsa-mir-4785, hsa-mir-4786, hsa-mir-4795, hsa-mir-4796, hsa-mir-4797, hsa-mir-4799, hsa-mir-4800,
hsa-mir-4804, hsa-mir-484, hsa-mir-491, hsa-mir-4999, hsa-mir-499a, hsa-mir-5000, hsa-mir-5001, hsa-mir-5006, hsa-mir-5009, hsa-mir-500a, hsa-mir-500b, hsa-mir-501, hsa-mir-5010, hsa-mir-502, hsa-mir-503, hsa-mir-5047, hsa-mir-505, hsa-mir-5088, hsa-mir-5089, hsa-mir-5090, hsa-mir-5091, hsa-mir-5094, hsa-mir-5095, hsa-mir-5096, hsa-mir-5187,
hsa-mir-5190, hsa-mir-5192, hsa-mir-5194, hsa-mir-532, hsa-mir-542, hsa-mir-544b, hsa-mir-548a-3, hsa-mir-548aa-2, hsa-mir-548ac, hsa-mir-548al, hsa-mir-548am, hsa-mir-548aq, hsa-mir-548ar, hsa-mir-548at, hsa-mir-548au, hsa-mir-548aw, hsa-mir-548bb, hsa-mir-548c, hsa-mir-548d-1, hsa-mir-548e, hsa-mir-548f-3, hsa-mir-548h-1, hsa-mir-548j, hsa-mir-548k, hsa-mir-548l,
hsa-mir-548o-2, hsa-mir-548p, hsa-mir-548s, hsa-mir-548t, hsa-mir-548u, hsa-mir-550a-1, hsa-mir-550a-2, hsa-mir-550a-3, hsa-mir-551b, hsa-mir-553, hsa-mir-554, hsa-mir-555, hsa-mir-558, hsa-mir-5581, hsa-mir-5582, hsa-mir-5585, hsa-mir-5587, hsa-mir-5588, hsa-mir-562, hsa-mir-566, hsa-mir-567, hsa-mir-5687, hsa-mir-569, hsa-mir-5690, hsa-mir-5695,
hsa-mir-5697, hsa-mir-5706, hsa-mir-571, hsa-mir-575, hsa-mir-576, hsa-mir-579, hsa-mir-580, hsa-mir-581, hsa-mir-583, hsa-mir-586, hsa-mir-588, hsa-mir-589, hsa-mir-590, hsa-mir-591, hsa-mir-593, hsa-mir-597, hsa-mir-600, hsa-mir-601, hsa-mir-607, hsa-mir-6070, hsa-mir-6075, hsa-mir-6079, hsa-mir-608, hsa-mir-6084, hsa-mir-609,
hsa-mir-611, hsa-mir-612, hsa-mir-6124, hsa-mir-6125, hsa-mir-613, hsa-mir-6132, hsa-mir-6133, hsa-mir-616, hsa-mir-619, hsa-mir-620, hsa-mir-621, hsa-mir-623, hsa-mir-624, hsa-mir-625, hsa-mir-627, hsa-mir-628, hsa-mir-630, hsa-mir-632, hsa-mir-635, hsa-mir-636, hsa-mir-637, hsa-mir-638, hsa-mir-640, hsa-mir-641, hsa-mir-643,
hsa-mir-644a, hsa-mir-647, hsa-mir-648, hsa-mir-6501, hsa-mir-6502, hsa-mir-6506, hsa-mir-6508, hsa-mir-6509, hsa-mir-6511a-1, hsa-mir-6511b-1, hsa-mir-6511b-2, hsa-mir-6512, hsa-mir-6513, hsa-mir-6514, hsa-mir-6515, hsa-mir-6516, hsa-mir-658, hsa-mir-659, hsa-mir-660, hsa-mir-664a, hsa-mir-664b, hsa-mir-671, hsa-mir-6719, hsa-mir-6721, hsa-mir-6726,
hsa-mir-6727, hsa-mir-6728, hsa-mir-6729, hsa-mir-6730, hsa-mir-6732, hsa-mir-6733, hsa-mir-6734, hsa-mir-6735, hsa-mir-6736, hsa-mir-6737, hsa-mir-6738, hsa-mir-6739, hsa-mir-6740, hsa-mir-6741, hsa-mir-6742, hsa-mir-6743, hsa-mir-6747, hsa-mir-6748, hsa-mir-6749, hsa-mir-6750, hsa-mir-6751, hsa-mir-6752, hsa-mir-6753, hsa-mir-6754, hsa-mir-6755,
hsa-mir-6758, hsa-mir-6759, hsa-mir-6761, hsa-mir-6762, hsa-mir-6763, hsa-mir-6764, hsa-mir-6766, hsa-mir-6767, hsa-mir-6768, hsa-mir-6769a, hsa-mir-6769b, hsa-mir-6770-1, hsa-mir-6770-3, hsa-mir-6771, hsa-mir-6775, hsa-mir-6776, hsa-mir-6777, hsa-mir-6778, hsa-mir-6779, hsa-mir-6780a, hsa-mir-6780b, hsa-mir-6781, hsa-mir-6783, hsa-mir-6784, hsa-mir-6785,
hsa-mir-6786, hsa-mir-6787, hsa-mir-6789, hsa-mir-6790, hsa-mir-6791, hsa-mir-6793, hsa-mir-6797, hsa-mir-6798, hsa-mir-6799, hsa-mir-6800, hsa-mir-6801, hsa-mir-6802, hsa-mir-6803, hsa-mir-6804, hsa-mir-6805, hsa-mir-6806, hsa-mir-6807, hsa-mir-6808, hsa-mir-6810, hsa-mir-6812, hsa-mir-6814, hsa-mir-6816, hsa-mir-6817, hsa-mir-6818, hsa-mir-6819,
hsa-mir-6820, hsa-mir-6821, hsa-mir-6822, hsa-mir-6824, hsa-mir-6825, hsa-mir-6826, hsa-mir-6831, hsa-mir-6832, hsa-mir-6834, hsa-mir-6836, hsa-mir-6837, hsa-mir-6838, hsa-mir-6839, hsa-mir-6840, hsa-mir-6842, hsa-mir-6844, hsa-mir-6847, hsa-mir-6848, hsa-mir-6849, hsa-mir-6850, hsa-mir-6851, hsa-mir-6852, hsa-mir-6853, hsa-mir-6854, hsa-mir-6855,
hsa-mir-6856, hsa-mir-6857, hsa-mir-6859-1, hsa-mir-6859-3, hsa-mir-6861, hsa-mir-6862-1, hsa-mir-6862-2, hsa-mir-6864, hsa-mir-6865, hsa-mir-6866, hsa-mir-6868, hsa-mir-6869, hsa-mir-6871, hsa-mir-6873, hsa-mir-6874, hsa-mir-6877, hsa-mir-6878, hsa-mir-6879, hsa-mir-6881, hsa-mir-6882, hsa-mir-6884, hsa-mir-6885, hsa-mir-6888, hsa-mir-6889, hsa-mir-6890,
hsa-mir-6891, hsa-mir-6892, hsa-mir-6893, hsa-mir-6894, hsa-mir-6895, hsa-mir-7-1, hsa-mir-7106, hsa-mir-7107, hsa-mir-7108, hsa-mir-7109, hsa-mir-7110, hsa-mir-7111, hsa-mir-7113, hsa-mir-7114, hsa-mir-7150, hsa-mir-7161, hsa-mir-744, hsa-mir-761, hsa-mir-762, hsa-mir-766, hsa-mir-769, hsa-mir-7703, hsa-mir-7706, hsa-mir-7847, hsa-mir-7848,
hsa-mir-7851, hsa-mir-7856, hsa-mir-7974, hsa-mir-7976, hsa-mir-8055, hsa-mir-8064, hsa-mir-8066, hsa-mir-8072, hsa-mir-8077, hsa-mir-8086, hsa-mir-877, hsa-mir-922, hsa-mir-92a-1, hsa-mir-93, hsa-mir-933, hsa-mir-937, hsa-mir-939, hsa-mir-940, hsa-mir-941-1, hsa-mir-941-2, hsa-mir-941-3, hsa-mir-941-4, hsa-mir-941-5, hsa-mir-942, hsa-mir-943,
hsa-mir-95, hsa-mir-98
